ABL (ABL proto-oncogene 1, non-receptor tyrosine kinase)
Homo sapiens, KEA3, The Kinase Library library

Content: substrates predicted from peptide-array kinase motifs

Predicted substrates (67):
ABLIM1 ADAM9 ARHGAP35 ARHGEF2 BCAR1 BIRC6 CAVIN1 CCDC120 CD19 CD300A CD33 CDK16 CDK17 CEP89 CHD1 CHD2 CRYBG3 DAB1 DCBLD1 DCBLD2 DOK1 DOK2 ERBB3 FERMT2 FES
GCSAML GTF2E1 INSR ITSN2 JUN JUNB KLF3 LILRB1 LILRB2 LSR MKI67 MPIG6B MPZL1 MYH7 NEDD9 NR1D1 OPHN1 PALMD PBK PEAK1 PITX1 PLEKHA6 PRAG1 PREB RAPH1
RFTN1 RPL36AL RPS6KA4 SCEL SIGLEC10 SIRT1 SIT1 SRCIN1 SRSF9 THRAP3 TJP2 TMEM192 TMIGD2 TPX2 TRIM58 TUFM WDR1
